Organism: Mus musculus
Source: Enrichr library MGI Mammalian Phenotype 2017
Set type: genes associated with a phenotype

Genes (57):
- Abca12 (ATP-binding cassette, sub-family A member 12)
- Aif1l (allograft inflammatory factor 1-like)
- Aldh9a1 (aldehyde dehydrogenase 9, subfamily A1)
- Atn1 (atrophin 1)
- Brca2 (breast cancer 2, early onset)
- Cd5 (CD5 antigen)
- CDK11A
- Cdk9 (cyclin dependent kinase 9)
- Cebpe (CCAAT/enhancer binding protein epsilon)
- Chuk (conserved helix-loop-helix ubiquitous kinase)
- Col17a1 (collagen, type XVII, alpha 1)
- Col1a2 (collagen, type I, alpha 2)
- Col3a1 (collagen, type III, alpha 1)
- Col5a1 (collagen, type V, alpha 1)
- Cst6 (cystatin E/M)
- Cyp7a1 (cytochrome P450, family 7, subfamily a, polypeptide 1)
- Dbi (diazepam binding inhibitor)
- Dkc1 (dyskeratosis congenita 1, dyskerin)
- E2f2 (E2F transcription factor 2)
- Eda (ectodysplasin-A)
- Edaradd (EDAR associated via death domain)
- Endog (endonuclease G)
- Epha6 (Eph receptor A6)
- Fbn1 (fibrillin 1)
- Fermt1 (fermitin family member 1)
- Flg (filaggrin)
- Frem2 (Fras1 related extracellular matrix protein 2)
- Gnas (GNAS complex locus)
- Gpr65 (G-protein coupled receptor 65)
- Gsdma3 (gasdermin A3)
- Hr (Hr, lysine demethylase and nuclear receptor corepressor)
- Itgb4 (integrin beta 4)
- Klhdc2 (kelch domain containing 2)
- Krt1 (keratin 1)
- Krt10 (keratin 10)
- Lamb3 (laminin, beta 3)
- Lamc2 (laminin, gamma 2)
- Lmna (lamin A)
- Lrig1 (leucine-rich repeats and immunoglobulin-like domains 1)
- Ltbp4 (latent transforming growth factor beta binding protein 4)
- Lyst (lysosomal trafficking regulator)
- Mthfd2l (methylenetetrahydrofolate dehydrogenase (NADP+ dependent) 2-like)
- Nampt (nicotinamide phosphoribosyltransferase)
- Nfkbiz (nuclear factor of kappa light polypeptide gene enhancer in B cells inhibitor, zeta)
- Nudt19 (nudix hydrolase 19)
- Pbk (PDZ binding kinase)
- Pds5a (PDS5 cohesin associated factor A)
- Pja2 (praja ring finger ubiquitin ligase 2)
- Runx2 (runt related transcription factor 2)
- Rxra (retinoid X receptor alpha)
- Scd1 (stearoyl-Coenzyme A desaturase 1)
- Slc17a9 (solute carrier family 17, member 9)
- Tbk1 (TANK-binding kinase 1)
- TP63
- Xk (X-linked Kx blood group antigen, Kell and VPS13A binding protein)
- Ywhaz (tyrosine 3-monooxygenase/tryptophan 5-monooxygenase activation protein, zeta polypeptide)
- Zfp451 (zinc finger protein 451)

Gene list: MP:0002060 abnormal skin morphology
